Organism: Homo sapiens
Source: ChEA3 tissue library, innate immunity
Content: genes co-expressed with the factor in samples of this tissue

Co-expressed genes (300):
ACTL9 REG1B RP11-572H4.1 MTCYBP20 CFHR4 FAM47B RP11-321E2.8 NEK4P3 OR4G3P OR5B17 PROS2P SPATA31A5 RP11-684B20.1 CUL4AP1 OR5F1 RP11-550A9.1 PPP1R26P5 RP11-1113C11.2 NEBL RP11-81B23.1 TUBBP11 RBMY2GP OR11I1P RP11-450H5.4 RP11-515C16.7
SMCO4P1 RP11-627K11.5 RP4-639J15.2 RP11-453N3.1 OR10H5 CALML5 RP11-814M22.2 KRT18P36 CDY20P RP11-693I21.1 RP11-326A19.2 OR4F4 RP11-728L1.1 FRG2GP RP4-608O15.4 OR5D18 OR6M3P AC090283.3 TRGV11 RP11-435I3.1 IGHV3-37 RPL32P14 RP11-273P3.1 CLUHP5 EXOGP1
MTND6P24 SGO1P2 OR5BN2P VN1R48P SPANXN1 RP11-485B17.10 CETN1 REXO1L8P FMO11P OR6C70 DEFB113 MTND4P28 RP11-78E6.1 RP11-344G13.2 CCDC34P1 DEFB134 SERBP1P4 TUBB8P2 OR5T3 PDCL3P1 TSPY3 GFRA4 RP11-373N24.2 RP11-281B1.2 TSPY23P
RP11-109F19.1 RP11-75A9.1 RP11-160C18.5 RP11-278L15.3 SPINT4 SERPINA15P CDY15P RP11-710N8.3 PRELID3BP7 OR5BE1P OBP2B RP11-736G13.2 ECM1P1 OR2AI1P TRIM53CP TRAPPC2P4 MTND5P33 OR7E91P CTD-2537L20.1 OR6M2P OR5P4P CTD-2022H16.1 CU104787.1 PPP6R2P1 CTD-3051L14.13
OR51D1 RP11-702C7.1 SCGB2A2 OR52B1P RP11-72M10.2 OR55B1P USP17L1 RP5-1059H15.1 RARRES2P9 RP11-66N5.2 RP11-60C6.6 OR2AJ1 TSEN2P1 RP11-758I14.2 SPATA19 RPS3AP17 DRD3 DEFB118 RPSAP2 RP3-450M14.1 AC087762.1 RPL23AP22 SNRPGP17 OR10G8 OR5T2
AC004004.2 RP11-597K23.1 PANX3 RP11-138A23.1 AC009238.8 RP5-1014O16.1 OR2J3 PRR18 TAAR3P OR51N1P AC006548.26 AC010468.3 TAB3P1 KRTAP13-2 RP11-356I18.1 MAGEC2 RP11-285M22.2 DUX4L28 MUC22 CH17-60O17.6 RPS29P2 AC005351.1 RP11-500G9.1 RP11-537H15.4 MTND2P22
HMGB3P12 SPRR4 CYP46A4P CCNL2P1 PRPF19P1 SUMO2P2 TERF1P4 RP11-529A4.9 TAS2R39 RAB9AP2 PHF2P2 RP11-404G16.2 DRD1 TMEM248P1 MTCO3P16 RETNLB OR52A4P UGT2A2 AFM CBX3P8 NPM1P2 OR4C13 CCDC63 ARF4P2 HMGN1P11
OR7C2 RP11-681L4.2 LLNLR-276E7.1 VDAC2P1 AC087499.7 TUBBP9 ATP4A WI2-2221J1.1 SMIM21 OR52R1 OR5D2P GGTLC2 OR8U8 IRX1P1 KRT17P4 FRG2EP AC010141.1 GPS2P2 SCNN1B HMGB3P26 AFG3L2P1 ANGPTL5 AE000661.36 RP11-456N14.6 RP11-323C15.1
CTD-2522B17.8 KRT18P13 RP11-486O13.5 OFD1P12Y CTD-2319I12.3 FAM120C OR5M10 TBX22 RPL31P49 SNX18P2 OR4G1P TCP11X2 AC013442.1 RP11-1281K21.3 RPS26P30 SQSTM1P1 RP11-1281K21.9 ACTR3BP2 KIF18BP1 RP11-310K10.1 SCGB1D4 KYNUP3 OR4R3P OR6C3 TRIM42
RP11-953B20.2 STK33P1 USP9YP31 TUBA3C AP002414.1 RP11-702C7.2 DNAJA1P4 RP11-618M23.1 AP001187.11 RP11-360K13.2 RP11-340I6.5 RP11-58H15.3 CCND3P1 OPTC ZNF859P OR13C6P RPL23AP86 LL22NC03-84E4.11 LCE3D EIF4BP9 IGHV1OR15-9 RP11-158C21.3 RP11-582E3.5 RP11-726G23.8 OR7E156P
AC026954.6 RP11-411G7.2 CASP3P1 THAP12P8 RP11-140C5.3 RP3-347M6.2 RP11-146F11.4 RBM11P1 FBXL21P ANKDD1B WFIKKN1 RP11-633G11.1 USP17L24 USP17L25 USP17L26 AE000660.4 ADAM7 KNCN RP11-25D10.2 KRT28 ABCA4 SLC17A4 RP11-27G13.5 UBE2Q2P4Y UBE2Q2P5Y
AC010655.1 BNIP5 CERS3 CYP4F30P OR4F8P ZNF736P11Y RP11-787P24.4 LL0XNC01-16G2.1 RP11-500K19.2 RP11-560L11.1 DPRXP5 KRTAP8-1 RP5-945F2.1 SLC12A1 CYP2AC1P MTND4LP26 RPS28P1 HNF4GP1 DEFB127 RP11-467P22.5 OR4P1P RP11-559N14.6 PHB1P4 KRT8P35 MTND2P7

Transcription factor: TFAP2D (transcription factor AP-2 delta)
